Set: BT-474 cell
Species: Homo sapiens
Database: Enrichr library Tissue Protein Expression from ProteomicsDB
Set type: proteins with high abundance in a cell line or tissue by mass spectrometry
Resource: https://www.proteomicsdb.org/

Genes (301):
STK11, TEX26, CDKL3, GRAMD1A, RAB15, PIK3C2B, DIXDC1, CDC42BPG, CCNB2, CDC42BPA, ZNF155, CABLES1, CCDC71, PIP4K2B, GIPC3, HIPK2, FGFR1, ATG13, RPS6KA6, MRPS11, ERBB3, CDK17, ARHGAP33, RPS6KA2, SLC25A29,
EPHA7, XPNPEP2, MARK1, MINK1, CCNE1, DNAH12, EMILIN3, KDM6B, EBPL, RBCK1, MYLIP, PRKCH, ZNF436-AS1, CRLF2, CABLES2, LRIG3, MELK, STK35, MAP4K3, DNAH1, STARD3, EPG5, CCNI, CAMK2B, TMEM140,
MAP3K13, PLK4, C18orf63, COL6A5, CKS1B, WNT9B, MAPK7, KAZN, SLC22A9, UCP3, MYO18B, TIGD2, TMEM94, FRMD4B, CCNJL, TTK, TTLL4, ACOT4, FGFR4, DMPK, OTUD5, LATS2, ACSL6, NCOA6, CDC7,
HOATZ, SHOC1, DHRS12, DLG5, SLC50A1, LGALS2, RC3H2, RB1CC1, FAM151A, CKAP2, TEX2, C12orf56, ST7, MAP3K9, C1QTNF12, ULK1, ANKRD35, F8, HOXD12, ITGA9, ZDHHC17, PRKCZ, PCDHAC1, LRP1B, HASPIN,
MTRF1L, SBK1, DRC9, CKS2, AADACL4, SACK1E, CDC14B, OR2A12, NAALADL2, PAK6, PADI2, RET, OR4D10, PRKD3, FAM89B, DMAC2, ZNF667, CDHR3, CDK14, GPATCH2, KHK, ADCK5, LATS1, FANCA, SDK1,
TMPRSS9, FRMD6, TEKT1, PRKD1, TSNARE1, ATP9A, PIM2, SLC39A9, REV3L, PTPRG, IKBKG, OLFML2A, TAPT1, DYRK1B, IRAK1, CDK10, NEK6, STK17B, NR3C1, SETD1A, TPSG1, ALK, ZNF395, TADA2B, GAS2L1,
STK17A, FARP2, CALCOCO2, ELOVL2, SGK3, CCNE2, ITGAM, PEAK1, SORBS2, SLC5A1, CDKL5, CNOT6L, LINC00299, UHMK1, MAPRE3, GPR150, C1orf50, RBL2, RANBP10, TMC7, CHEK1, ORAI1, SPICE1, FAM110C, CDK16,
COL7A1, FAM89A, TJP3, RPS6KB1, TXNRD3, NDC80, ZMYM1, MIB2, PRKX, GCNT2P1, ANKRD31, CILK1, ITPKB, MAPK10, EPHB1, ERBB2, ID2, RXRG, ANKRD30B, MARK4, SKP2, CEACAM4, GRB7, PIM1, ARHGAP25,
MRTFA, MS4A7, ABLIM2, TMEM150C, MAP3K11, CHD9, TTC16, MRM1, IGFBP5, COP1, FAM27D1, EGFL6, PRKAA2, ITGA8, PDCD1, NAT2, ZNF462, IKZF3, ETV5, TCEAL8, AKT3, FAM222B, NXNL1, BUB1, DENND3,
MKNK1, USE1, PPP1R27, CAMKK2, SLC35A2, MED13, TAFA1, LINC02899, SPRN, IQCH, MDK, CUX2, ZMYM2, ASIC4, FITM2, PARP16, NLK, EFS, CISD3, SH3PXD2B, MTUS2, GREB1, AKNA, MUC19, CCDC127,
BAHD1, DNAH8, SPRYD3, ABCB8, PLEKHG7, BBS1, CABIN1, LHFPL2, CBLL1, GRK6, PDIK1L, TDRD1, ART4, HAUS5, TBKBP1, LRRK2, TCEA3, RASSF2, MERTK, BTC, USP9Y, SLC7A2, LURAP1L, AMHR2, PLD1,
NEK3, DUSP15, NUAK2, DHRS2, RNF103, CERS4, BMP7, SPMIP8, ACVR2B, CERKL, AMT, KANSL3, USP2, PGAP3, NRK, TLL1, TLCD1, PARD6B, POLR3D, ZNF783, MAP3K6, RTKN2, CCDC197, SPATA3, ASIC5,
OR2B2
